GO0031581 hemidesmosome assembly
Rattus norvegicus, miEAA, miRWalk GO mature

microRNAs (1):
rno-miR-124-3p
